# metanephric tubule morphogenesis

Organism: Rattus norvegicus
Source: Gene Ontology annotations
Aspect: biological process
Evidence codes: IMP mutant phenotype

The process in which the anatomical structures of a metanephric tubule are generated and organized from an epithelium. A metanephric tubule is an epithelial tube that is part of the metanephros.

Genes annotated directly (1):
- Cxcr2 (C-X-C motif chemokine receptor 2): involved in, IMP PMID:17634442

Further genes annotated to more specific terms (10):
Hes1, Hes5, Lgr4, Pax2, Pax8, Pkd1, Sox8, Sox9, Wnt4, Wnt9b

Identifier: GO:0072173
Parent terms: is a epithelial tube morphogenesis; part of metanephric tubule development
Child terms with annotated genes: metanephric tubule formation (6); metanephric nephron tubule morphogenesis (8)
